Organism: Homo sapiens
Source: Enrichr library Jensen DISEASES
Set type: genes associated with a disease
Resource: http://diseases.jensenlab.org/

Genes (10):
ATP13A4, BABAM2, CCT5, CDH9, DIAPH3, ELP4, KIFC1, MDGA2, RBFOX2, SLC12A6

Set: Benign epilepsy with centrotemporal spikes
